# SOX10 (SRY-box transcription factor 10)

Organism: Homo sapiens
Source: ChEA3 tissue library, retina
Content: genes co-expressed with the factor in samples of this tissue

Co-expressed genes (300):
CLCN2, PTK2B, SLC13A3, C14orf180, ENTPD8, CYB5R2, KCNQ4, SEMA4A, ERMN, PRKCQ, PRSS33, TMEM125, CDHR5, SLC45A2, ST3GAL4, TNFRSF14, SOSTDC1, OCA2, PLD5, NANOS1, EPB41L4B, BMP7, BTC, MFRP, ZNF511-PRAP1,
UNC13D, TPRN, TMEM51, LARGE2, CDH3, TEX2, ADRA2C, KLHDC8B, HACL2, TMEM98, LHFPL6, STIM1, CYP27A1, CPZ, SERPINF2, RAB38, UPK3A, CLTRN, FOLR1, TSKU, PTGDS, ABCB9, SLC16A8, ASPG, ABCA2,
TMEM205, GSX2, ACOX2, TMEM255A, TTLL4, ABHD4, LRRC20, LRRN2, SLC4A2, SCARB1, LIPE, CSF1R, PRAP1, SLC22A8, SFRP5, PPFIBP2, SNTA1, CD79B, SERPINF1, PTH, AC007325.2, DUSP4, KLK11, TOM1, TYR,
PLCD1, GPR143, TFEB, DENND1C, PLTP, TMEM86A, SLC29A4, VGLL4, CYP2W1, RENBP, SLC39A12, IL34, ADSS1, BCO1, PRMT6, CRB3, SLC16A14, CHADL, NMRK2, TMEM109, FAM178B, PRDM16, ADAD2, BAIAP2, NCCRP1,
CLDN19, CDH19, SLC2A12, ACY1, ITPKB, SELENBP1, GSTA1, REEP5, BAIAP2L2, MRPS18A, DAAM2, TMEM139, TMEM235, TREX1, RTKN, EPHX3, SLC19A1, CDKN1C, KATNA1, LCN10, PAK6, TMEM151A, ABR, MITF, COL8A2,
COLEC12, NHERF1, PSKH1, DLK2, PPP1R13B, NTNG1, RDH5, SLC24A5, FAAH, DHRS3, VILL, EEIG1, ALDH9A1, LRAT, AC005682.6, PDPN, AC093787.1, HORMAD2, SLC5A6, MYRF, RHOBTB2, MGST2, AQP11, FBP2, VPS18,
CPVL, ENPP2, INPP5K, TCEA1P3, SELENOW, IGFALS, MOCS1, PYGM, TRPV4, RPRM, CCDC159, ASB12, TXNDC11, FAM13A, PMEL, DIPK1A, TRIM47, GNA14, LPCAT3, HLA-U, SERPINE3, ATP13A1, HAND2, IFTAP, LDHAL6EP,
CRYL1, GULP1, PIP5K1C, ACER1, TSPAN10, NLRX1, CST3, RTP4, GSTP1, SPNS3, LSR, CA4, GSTK1, BEST1, HBZ, SHISA5, HPN, TUBB4A, SDC2, LCN12, SPNS2, COX4I2, FLRT3, AKT2, ATRAID,
SLC4A4, GDF1, RPL37P15, NOG, CBX3P7, ABHD14B, HNF4A, BMF, C17orf107, CERS1, ARAF, SLC9B2, MAN2A1, TMBIM4, AC090505.5, IL13RA2, ST6GALNAC2, COL9A3, FAM174B, OR7E29P, TSC22D4, NUDT14, HIGD2A, LRCOL1, HDAC11,
SPG21, LIPG, H6PD, AC144568.4, TMEM179B, DHRSX, ALDH4A1, PAK4, SGK1, PRR5, SERPINA1, CTNNAL1, PHETA2, SMIM1, MMEL1, MUL1, FIS1, CSTB, TTR, PGAM2, STIM2, DCPS, SLC18A3, ABC7-42391500H16.4, KCNQ1,
TYRP1, TMEM147, CLIC3, COQ8B, XXYAC-YRM2136_A.2, ECHDC3, OPCML, CD276, SCT, ZDHHC4, GSTA8P, CSPG5, RPL36AP29, TMEM35B, SLC46A1, BTD, EEFSEC, TEX264, HSD17B14, CABCOCO1, SLC26A7, CRISPLD1, KCNJ8, RAPSN, RFTN1,
STK24, SLC7A8, PPP1R14A, NUDT7, LMF1, NPC2, RGS14, PI4K2A, ZBED3, NSFL1C, TSPAN15, SMARCE1P5, KLK12, MFAP3L, TMEM120A, FAM151A, ERF, GPR78, SFTPD, LINC03040, ADAMTSL2, NYX, OGDH, STRIP2, SLC30A10
